nucleolar large rRNA transcription by RNA polymerase I (GO:0042790)
Homo sapiens, miEAA, GO Annotations indirect mature

microRNAs (67):
- hsa-let-7b-5p
- hsa-miR-124-3p
- hsa-miR-1281
- hsa-miR-1304-3p
- hsa-miR-151a-3p
- hsa-miR-154-5p
- hsa-miR-15a-3p
- hsa-miR-1827
- hsa-miR-1911-3p
- hsa-miR-197-3p
- hsa-miR-1972
- hsa-miR-218-5p
- hsa-miR-219b-3p
- hsa-miR-222-3p
- hsa-miR-2276-3p
- hsa-miR-24-3p
- hsa-miR-302f
- hsa-miR-324-5p
- hsa-miR-34a-5p
- hsa-miR-3622b-5p
- hsa-miR-3689d
- hsa-miR-383-3p
- hsa-miR-4252
- hsa-miR-4257
- hsa-miR-4266
- hsa-miR-4450
- hsa-miR-4485-5p
- hsa-miR-4638-5p
- hsa-miR-4649-3p
- hsa-miR-4695-5p
- hsa-miR-4701-5p
- hsa-miR-4722-5p
- hsa-miR-4768-3p
- hsa-miR-4779
- hsa-miR-485-5p
- hsa-miR-5189-3p
- hsa-miR-539-5p
- hsa-miR-5571-3p
- hsa-miR-564
- hsa-miR-580-3p
- hsa-miR-588
- hsa-miR-615-3p
- hsa-miR-651-5p
- hsa-miR-665
- hsa-miR-6741-3p
- hsa-miR-6746-5p
- hsa-miR-6771-5p
- hsa-miR-6786-5p
- hsa-miR-6791-3p
- hsa-miR-6801-5p
- hsa-miR-6808-5p
- hsa-miR-6829-3p
- hsa-miR-6847-5p
- hsa-miR-6851-5p
- hsa-miR-6857-5p
- hsa-miR-6880-5p
- hsa-miR-6884-5p
- hsa-miR-6890-3p
- hsa-miR-6893-5p
- hsa-miR-7-5p
- hsa-miR-7160-5p
- hsa-miR-744-5p
- hsa-miR-7847-3p
- hsa-miR-92a-3p
- hsa-miR-92b-3p
- hsa-miR-93-3p
- hsa-miR-940
